Organism: Mus musculus
Source: MSigDB 2026.2.Mm, Mammalian Phenotype Ontology

Members (39):
- Plec (plectin)
- Gmppa (GDP-mannose pyrophosphorylase A)
- Mbp (myelin basic protein)
- Erbin (Erbb2 interacting protein)
- Ermn (ermin, ERM-like protein)
- Dhtkd1 (dehydrogenase E1 and transketolase domain containing 1)
- Gnpat (glyceronephosphate O-acyltransferase)
- Morc2a (microrchidia 2A)
- Lrsam1 (leucine rich repeat and sterile alpha motif containing 1)
- Canx (calnexin)
- Nrcam (neuronal cell adhesion molecule)
- Ccr10 (C-C motif chemokine receptor 10)
- Septin8 (septin 8)
- Scn8a (sodium channel, voltage-gated, type VIII, alpha)
- Gars1 (glycyl-tRNA synthetase 1)
- Cntnap1 (contactin associated protein-like 1)
- Lep (leptin)
- Sh3tc2 (SH3 domain and tetratricopeptide repeats 2)
- Cfap276 (cilia and flagella associated protein 276)
- Lpin1 (lipin 1)
- Ighmbp2 (immunoglobulin mu DNA binding protein 2)
- Parp10 (poly (ADP-ribose) polymerase family, member 10)
- Nfasc (neurofascin)
- Fgd4 (FYVE, RhoGEF and PH domain containing 4)
- Lama2 (laminin, alpha 2)
- Prx (periaxin)
- Egr2 (early growth response 2)
- Gdap1 (ganglioside-induced differentiation-associated-protein 1)
- Pmp22 (peripheral myelin protein 22)
- Cacnb4 (calcium channel, voltage-dependent, beta 4 subunit)
- Ebf2 (early B cell factor 2)
- Cd86 (CD86 antigen)
- Gjb1 (gap junction protein, beta 1)
- Tnr (tenascin R)
- Fig4 (FIG4 phosphoinositide 5-phosphatase)
- Mpz (myelin protein zero)
- Ndrg1 (N-myc downstream regulated gene 1)
- Pmp2 (peripheral myelin protein 2)
- Phyh (phytanoyl-CoA hydroxylase)

Gene set: MP_DECREASED_NERVE_CONDUCTION_VELOCITY
decrease in the rate at which an electrical impulse travels through a nerve
Exact source: MP:0008814
